Organism: Homo sapiens
Source: miEAA, NPInter mature

microRNAs (12):
- hsa-miR-1252-5p
- hsa-miR-125b-2-3p
- hsa-miR-181a-3p
- hsa-miR-181b-5p
- hsa-miR-181c-3p
- hsa-miR-181d-5p
- hsa-miR-323a-3p
- hsa-miR-4262
- hsa-miR-4268
- hsa-miR-4275
- hsa-miR-513b-5p
- hsa-miR-877-3p

microRNA set: SH2B3
